Organism: Drosophila melanogaster
Source: Alliance of Genome Resources curated wild-type expression

Genes expressed here (1):
- ey (eyeless): (adult stage, in situ reporter) PMID:18403201

Structure: transmedullary neuron TmLM8
Transmedullary wide-field neuron that arborizes extensively in medulla layer M8, and also in M9-M10. The finest terminals in the medulla are dendritic, forming post-synaptic terminals. It projects to the lobula (Morante and Desplan, 2008).
Identifier: FBbt:00110132
Synonyms: TmLM8
Parent terms: is a wide field transmedullary neuron
